ventromedial preoptic nucleus
Mus musculus (genes given as human orthologs), Harmonizome dataset Allen Brain Atlas Adult Mouse Brain Tissue Gene Expression Profiles

Set type: tissue
Association: gene-tissue associations by differential expression of gene across tissues
Measurement: gene expression by in situ hybridization

High expression (1645):
ABCB7, PLEKHN1, DNAJC11, FAM13C, MPLKIP, GPC3, RARRES2, ERG, TPCN2, HAUS4, CAV3, EBI3, MMP12, FLII, SHROOM1, TAF12, MTNAP1, CELSR3, RBBP6, TMEM209, PARP8, CHFR, GNB2, CLOCK, PIBF1,
SLC15A3, EFCAB5, P2RY6, VKORC1L1, NR2F2, ING5, HORMAD2, C1orf54, TRARG1, GALNTL5, CHST3, MECP2, SH3YL1, MEP1A, SFPQ, FGF23, SCG2, CASTOR1, PLOD1, VPS37C, MARVELD1, PIK3R4, EIF1AD, ADAM28, CCDC83,
G6PC1, NUFIP2, GCLC, GPBP1L1, MANSC1, COL23A1, SLC68A1, PGF, LARS2, MAJIN, XXYLT1, ALPI, E2F1, UBXN2A, MIS12, CALHM5, RORB, ACTRT2, LIN7C, NFKBID, BEGAIN, EPYC, CRTC3, PRPF3, IP6K2,
ILF3, RPS11, GOLPH3L, LDB2, EPM2AIP1, HOXA7, CENPM, ACOT8, RNPC3, CTSK, C1QTNF6, HESX1, CHD1, MTARC1, KLHL36, NUF2, FHL5, KANSL1, SSH3, RPS25, EGFL7, LMAN1L, MRPL43, LCN2, ZNF8,
NYNRIN, FAM20A, MKLN1, USE1, AVP, RNF183, IGBP1, SULT1B1, BIRC6, SCAMP4, ZNF688, SDF4, LIMS2, BRWD1, GPR19, AADAC, GDF9, LPAR3, TRAPPC2L, BACH2, PLA2R1, FAM162A, TRMT2A, ITGB7, MSLN,
PRMT2, VRK2, PLIN5, ACADVL, LAD1, ACO1, ABCB10, TTLL4, CPSF4L, PCDHA2, CATSPERB, BPIFA1, SACK1A, SGCG, PSMB4, PRDX4, CXCL13, CFAP410, CAMP, CHCHD3, PLA2G4B, POLQ, SLC14A2, UBA1, CSPG5,
CCDC28A, JMJD8, FERMT1, DPPA4, SDCBP2, CTSE, ARMCX3, PLPP2, COBLL1, KLF4, CCDC15, XRCC2, PRPSAP1, CYP24A1, COL4A3, CYB561D1, ALKBH8, HDDC3, TBC1D16, OBSCN, FCGR2A, PPP1R14C, CIZ1, DDO, PEG10,
CCN5, REG3G, MLST8, MARVELD3, PDIK1L, DTX1, COQ4, APOA2, STRIP1, CIRBP, ZNF334, NTS, VSIG4, NTRK2, MYCBP2, CTDSP1, SH3KBP1, IFT81, ITGA2B, SLC33A1, TRAFD1, RP1L1, ESPNL, ISLR, HSD3B1,
PECR, ZFP57, CBR1, DSG3, TOM1, KAT2A, MYO15A, CD300C, CPA1, LRRC38, CRPPA, KTI12, SLC67A1, PRMT7, GPR87, LIPH, ZNF280D, DNAL4, NR1D1, MINAR2, NTPCR, CFI, RCC1, IFT172, ANGEL2,
TM9SF1, REPS1, ADHFE1, MSS51, POLR2D, KRCC1, CACUL1, OR9A2, IL17B, SRSF2, GAL, DAAM1, PRKRIP1, CFB, VSIG1, RPS16, CSRP2, CNTD1, EVL, CEACAM1, VAX1, ASTE1, ANKRD11, RBP3, SKIDA1,
TRIM63, MEST, NIPSNAP3A, LBX1, HNRNPD, CNN2, INSL5, RABIF, TUBD1, FAM193A, PODXL2, HTT, TMCC3, SHISA2, P3H4, ZNF383, USP27X, BORCS8, RIN3, PGR, SHARPIN, CYP26A1, MIS18BP1, ZNF598, RTN4IP1,
BRD3, PSMG3, ICAM1, PAN3, ATP8B2, RPS7, NXF1, BLCAP, SLC38A10, SRSF3, FGF3, BTNL2, SDC4, ENPP6, RPL8, SCARA5, DYRK1B, CMC2, PRRC2B, TBC1D10A, TMLHE, SERPINE1, FAM220A, PSMD4, UHRF1,
CD53, FNDC9, COQ8B, ONECUT1, RNF139, ADAM30, UQCRC2, TIMD4, GPAT3, RIPK3, VPS11, ANAPC4, PLEK, CHD2, VAV1, RASA4, SEZ6L, KRT24, NEK8, ASIC3, SESN3, SYT10, MED7, CRYZ, NHLRC2,
CYB561D2, OR7C2, OR13A1, CEMIP2, SLC6A18, DUOXA1, FAM174C, HSPBAP1, RPL19, REG1B, DLX1, TRPC4AP, ARR3, RANGAP1, MOV10, TMEM185B, CEPT1, NSMCE1, CHAC1, RGS1, GOLGA5, TMEM176A, FMNL3, CHTF18, GARNL3,
BRD8, IGF2BP1, TRIM21, INTS14, MATN1, ARRDC2, LRRC40, TCTA, NAA15, BEST1, HYAL1, CD79A, MZT2A, RPS19, CLN3, FCHO2, CDCP1, PPIH, MAP3K19, SMIM14, CDK5RAP1, TOR4A, FAM53A, GUSB, FERMT2,
ADAT1, CHRNA9, SKIC3, VGF, ARL10, TRAT1, DEGS2, GNL1, SH2D7, ERO1A, NIPAL2, BUB3, TRAPPC1, ANKS4B, RAD1, QNG1, MAMSTR, CCDC82, FAM111A, LZTFL1, MYPN, SYT13, PHTF2, FSCN2, CD248,
DDX19B, NXN, MACROH2A1, COL9A2, SENP7, MAML3, BLK, RPP40, CLEC7A, VASH1, TXNDC11, CYP1A1, SLC17A2, SCNN1G, MFAP2, DONSON, HTATIP2, TMEM161B, THBS3, NUBP2, CD4, RNASE1, SAMHD1, STC1, TUBG2,
DDB2, RAD9A, CHORDC1, ENOX1, HOXA3, ASB15, PPP1R26, THAP1, RCN3, IST1, ART1, GOLM2, SH3PXD2B, LTC4S, FOXL1, METAP1D, UTS2, ARL6, POFUT3, LZIC, ITPRID1, ANPEP, PRNP, GSTP1, CIAO3,
FBXO10, HNF4A, FNDC7, PFKL, WDR46, RLN1, CNTLN, MDFI, NUDCD2, C1S, FBXO8, USB1, FAM221A, TMEM248, PCDHGA12, BCL3, NUP58, MOB3B, ZDBF2, HEATR1, AIRE, TNFAIP2, TSLIG2, GRHL2, DCAF12L2,
SLC25A34, BET1, NOL4L, UCKL1, FASTKD5, UPK3BL1, ADAM29, ARL2BP, TRAF5, USP24, SET, S100PBP, DDX39A, DMC1, LAT2, LIME1, TMEM164, WDR43, LMNA, UGT1A1, ALOX15, PIR, FANCC, MYO1F, FAM219B,
ZPBP, GSTO2, USP21, EXOSC2, FADS1, UNC45A, GLMP, DDHD1, SOX13, IFIT1B, FAM20B, GFRA3, MLC1, ERGIC1, SLC3A1, RPL23, ZNF483, RPS6KA6, RPS15, INTS8, ZNF182, SVBP, ST8SIA6, THAP2, GNPAT,
TXNDC5, CD300LD, ADCY6, AGPAT1, PXK, GPLD1, H2BC10, RHBDD2, NUMBL, C3orf52, GCK, RRH, MRPL41, GBP2, MTCL3, NNAT, F9, YJU2, NEO1, ACVRL1, CHD3, LRTM1, OR4C45, LCA5L, HNMT,
LOX, RPN2, RNASE9, EID2B, KLKB1, BBS7, AMFR, TMEM144, NTSR2, RFTN1, P2RX3, DNASE1L1, EFNA2, PANX3, SLC22A12, CCDC178, TOR1B, AGPAT5, SLC25A14, SNU13, MRPL50, MCUB, HSD17B13, P3H3, RPL35,
SLC39A11, JUND, PROKR2, RPS12, RTL5, KIAA1328, RNF180, RIN2, DOP1A, MAGEH1, SPDEF, TUB, GLG1, KCNU1, PELI3, TFCP2, ATF3, PLSCR3, TSLIG3B, TCEA2, OXA1L, AASS, ARFGAP2, FAM149B1, F2,
KRT28, CYBB, BNIPL, LIG1, PAK2, GPR85, LENEP, LPO, VCPKMT, PARP10, TM4SF4, DUSP26, NCK2, DERL3, CPXM1, ERMAP, FIBP, BSG, SARNP, MKRN2OS, CCR2, SMC4, CLEC12A, GTF3C5, TOMM6,
CCNJ, INO80, ALOXE3, ORC3, SUCNR1, CHST7, MRPS5, COL22A1, SFI1, EPCIP, KRT17, PTX4, CTNS, PPRC1, LEMD2, ADAP2, KLF15, IL27RA, TP53BP1, DERL2, MOK, ZDHHC4, RNASEH2B, ORC5, NLRX1,
CYP20A1, KCNE3, IZUMO1R, ACTL6B, PEX11A, PLSCR1, PSAPL1, ZC3H6, VAT1L, ARHGEF15, WNT8A, CRLF2, CCDC90B, LMAN2L, SDK1, EIF6, MPO, TAB1, DNMT1, LRRC18, UTF1, TMEM121, ART4, HSD3B7, TAP1,
RPS21, B4GALT3, MTMR9, CLCC1, CEBPE, SIL1, KREMEN2, PPAT, ODF2L, VKORC1, TERF1, C1orf74, RCAN1, ANKMY2, IL18R1, ANKRD10, FBXO4, FHIP2A, LYPLAL1, GPR160, CA8, FCGR2B, OSGIN1, PRPF6, ISG20L2,
MARCHF8, LYSMD3, C14orf180, DCAF7, EBF2, C19orf53, GRB10, HABP2, RNF130, PTRH2, NOP56, MPZL2, GTF2H2, RALGPS2, GNPDA2, GPT, IL17RD, SELL, TIMP1, WDR55, VAT1, CDC20, ZNF32, P2RY12, ANKRD39,
FOXD4, TAS2R7, FANCE, KMO, AWAT1, PLXNB2, DHCR7, TRO, IKZF1, HPCAL1, ARHGAP36, B3GALNT1, MARK4, SEC16B, DDX39B, HSH2D, CST7, MROH9, HAPSTR1, MBOAT1, TRMT11, DBX2, TASP1, BEX3, GPR22,
ZNF691, HAS2, GPR171, ZMYM3, CDC14A, GRIP2, ID4, CDC25A, KLB, TBC1D8B, PPM1G, WBP4, TAF6, CREB5, SMTN, RPS14, PPWD1, CPSF7, SLC35A4, KLHL21, ZG16, RGS16, MRPS15, GPX6, FHAD1,
DDX18, KANK4, PATZ1, HHAT, CYP39A1, FGFR3, GDPD2, VMA22, DCTD, FAM178B, RPL35A, CLCA1, GABRQ, POP1, ZFAND6, FXYD6, RPL18A, KLHL7, DPYD, CCL19, ASB10, LOC730159, SLC6A16, NDE1, SLC41A3,
DVL1, ME2, APPBP2, KIF22, RFC3, AIMP2, LAMB2, NR0B1, RLBP1, SNRNP25, MAGEB16, STIL, GPR132, SLC33A2, GPN2, SH2D4B, RPN1, PARD6G, CHRNB2, FCRLA, SLC16A10, DLEC1, SYNGR2, SLC35A1, MKNK1,
FOXJ1, SLC16A4, ZBP1, PELI1, ATOH1, MBL2, DNAJC17, FCER1G, VTI1B, CALHM2, TMCO4, DRC3, RAB17, SEMA3C, IGFBP3, ULK3, FAM227B, CDK2, ZNF23, OR6S1, IQCF5, MAP3K11, RNF8, FZD2, C1orf210,
EPX, RALB, SPTSSB, CCDC106, OR56A4, ODAM, TMEM186, TSPAN10, BMPR1B, UBASH3A, MS4A7, CYYR1, CUL1, HOXB6, SASS6, DCXR, OXT, SND1, SSPOP, RAB3IL1, APC, MARCKSL1, CISD2, SPIN4, ECI2,
DRC11, TMPRSS6, ENKD1, EBP, OR4M1, SHANK2, ADPGK, STYXL2, SLC13A3, WWOX, P4HA2, IRAK1, ZNF436, DPP3, C11orf86, NXPH3, PPEF2, ZC2HC1C, RAD54B, HINFP, KPRP, FXYD4, NADSYN1, NLE1, CYTH2,
NEMP2, ASPHD2, B3GNT7, SLC9B1, AHCY, ZFP42, ALX3, TRIM39, DLGAP5, BNC1, CLCA2, BSPRY, LSM14A, FASN, TAF9B, POMGNT2, SLC5A11, KRT1, CD14, UBL5, RAG2, NOP16, FBLIM1, ERI1, CD38,
EIF2B2, AFF4, PFN4, ACSM2A, SUGP2, OR52L1, NOXA1, DPM3, LRPAP1, VGLL2, SLC26A2, RPS3, BLTP2, PSD, PLCB3, LONP2, BCAT2, FAM180A, POU2F2, MRPS23, TRAPPC5, CCDC28B, FAM50A, RPP21, SLAMF7,
NPFFR2, DCSTAMP, TMED4, PKP4, DENND3, OTP, BLTP1, IL18BP, ELOVL3, ZMYND10, C11orf65, ELMO3, HSD17B12, GRHPR, RBL1, PIGY, XKR9, FBRS, CYP51A1, BMF, PRDX6, COG2, FMO1, LIM2, RNF207,
GNL3L, SULT1C3, RASSF7, IL4, C14orf119, UPF3B, KDF1, DPH6, HAX1, RBM4, ABHD14B, SFT2D2, PDIA3, POLR3H, IL4I1, APOBEC3B, SOS2, NONO, ACADS, ILKAP, CREB3L3, RIOK1, ERLIN1, FSHB, EHD2,
YIPF7, PIGN, C19orf38, NANS, PRG2, SSBP4, HSCB, SCTR, ALDH16A1, MASP2, APBB1, GEMIN4, SLC25A38, INHBE, PLSCR4, DNAH1, RNASE4, TCIRG1, SYCN, TRPT1, VPREB3, MGAT1, EXOC6, CDKN2A, CCNA1,
TRIM31, AQP3, SMS, MAGT1, CNOT6L, PDX1, CD96, IL5RA, KIFC2, GFAP, TRABD, PLK4, NOG, ABCG2, ALMS1, LECT2, ATP7B, HES1, KLHDC8B, BIRC5, OSGEP, NUFIP1, NANOS2, CORO1C, BLVRB,
ENTPD6, ALPK3, CFAP68, MYG1, CRABP2, TTC24, AMDHD2, TRIM28, MESD, SLC23A1, BCS1L, SFXN1, KCNE4, REG4, CA4, ANKRD34A, APOC2, SHTN1, HCK, CLDN22, AKR1D1, TMEM179B, NAA10, UTP18, PCDHGA6,
PAK3, TCF12, THOC3, TXNIP, RWDD2A, PHF23, FGF17, PHF12, MEI1, RNH1, GET1, RRP15, PGC, LCTL, MED29, DYNC2H1, EEFSEC, SMARCA2, GC, GSX1, TRH, CNOT9, RAB11FIP3, SLC23A2, NEK5,
OR1Q1, IFT70B, EDA2R, DCT, PPOX, BICRA, OR52B2, FPR2, LMBR1, IGFALS, CNOT3, CD9, ZFP69, DHFR, ECI1, HDAC6, CADPS2, HOOK3, VCAM1, THBS2, NFATC1, KRT14, SLC4A1, STARD3NL, CD3G,
RESP18, TRMT6, ACSS1, TAS2R41, GREB1, RAD9B, NDN, HYAL3, HDGF, CNOT4, KRT84, YIPF5, N4BP2L1, SENP1, SF3A1, C12orf42, PLEKHF2, NMB, LRIT1, NUP214, CCDC77, MOGAT1, BDKRB1, COQ10B, IL13RA1,
ZFYVE1, FCRL1, WHR1, GNG3, STX17, SPINK5, PBX1, STAP2, PLK5, KIZ, LSM1, PAPSS1, SLC35B2, CHP2, COL9A1, TERB2, CLCN1, PEX6, RASIP1, ITIH3, ZDHHC13, OTUD6A, RAD54L, SECTM1, LAG3,
UNK, AGA, XRN1, HAND1, PNKP, CENPQ, CDH5, PTBP3, TSHZ2, THUMPD1, CYP1B1, KMT5C, TMC8, MAPKAP1, RNF144B, DNMT3B, STAT5B, PDE6A, KRI1, TRPV6, RELB, VPS50, RPL5, ANKRD9, F10,
EFHD1, TRPC5, MCPH1, PRKAB1, SLC5A3, FASTKD4, CPLANE1, APC2, CHIA, SRSF1, SFRP2, REEP6, AVPR1A, CYP4A22, RTL3, DRAM1, AGO2, PTDSS2, PSMD14, RNPS1, VPS26B, CCDC18, PTGR1, PLEK2, POPDC2,
NUP43, STAT6, USP11, FANCL, NPR2, MAP4K4, TDRD6, SLC22A6, RABL2A, DSG2, OGFOD3, CUL4A, PRRT4, PACRGL, M6PR, FXN, PNP, EXOSC3, PUM3, ATP6V0A2, EZH1, PIGH, ID3, SOD3, MUC15,
RPL17, ETV4, IL1R1, HDGFL3, SLC7A6OS, HACL2, SARAF, SFSWAP, PSMB8, METTL22, ALKBH3, SPINT2, WDHD1, F3, NBR1, SSC5D, LAYN, C5AR1, MTIF2, GPX8, SLC35C1, SLC43A1, UTP6, CFAP418, SLC6A19,
CNN1, PLCB2, HGFAC, ZNF616, FTCD, SPINK1, CIMAP1D, ZDHHC20, ARL4A, GRAP2, NTN4, MND1, PPM1M, ANXA13, NOTO, CCR4, EPS8L2, TMEM132D, EMP3, CMSS1, TMEM168, BORCS5, JPH2, C1orf198, TRUB2,
YTHDC1, CDH2, DCAF10, PHKA1, IL31RA, ADI1, SUB1, NPEPPS, LAP3, BAIAP2L2, GPR146, PRSS42P, SPMAP2, CELA1, NMUR1, ATP1A2, SDR42E1, MORC1, EIF2B1, RBIS, MFSD1, MYOD1, PTPRN, SPMAP2L, RAB27B,
ARHGDIA, BCL2L11, ARMCX5, AP4M1, ADAM20, RPAIN, DENND10, MCM4, GPR101, C1QTNF2, KDM4D, UPK1B, LRIG1, GPR21, APOA4, LRRC8B, CD99L2, MAP3K8, ZNF91, NOS2, ZFP36, SLC61A1, MTTP, PFDN1, UBE2O,
AMOTL2, TSPEAR, ANKRD2, RHBDL3, SLC25A31, ASB12, AIF1, DLX2, HUS1, METTL18, MAP3K20, IQCF1, CUL7, CHD1L, TGFBRAP1, NPY1R, GALNT1, TMEM91, TMEM101, ATP6V0A4, GSPT2, TSGA13, SUPT5H, HORMAD1, TSPAN6,
PILRB, PRKD3, PSAP, TMEM125, EFNA5, TRIL, FLNA, OTOS, EIF2B4, TJP3, APLF, TP53RK, SFXN2, ESR1, ELOF1, LIF, C1GALT1, CRTAP, C2, CCND2, NAA35, NDRG2, HARS2, AMPD2, OR4D6,
SLC41A2, PRKCSH, COL6A2, TAPBPL, FBXO32, DNTT, ASB5, TCF21, LANCL1, PDGFD, BAG4, GPN1, S100A4, GABRB1, SLC25A35, CEP192, TRIM27, TULP4, SPEF1, MEGF8, TIPIN, UFSP1, VIPR2, CHD4, OR10Q1,
TMEM120B, EML6, TBC1D10C, RFC4, PES1, EPHX3, TGFBR2, DNASE2, RCN2, DRAM2, PRPSAP2, TRAPPC6B, MACIR, MKRN1, ATP13A4, CINP, BCL7A, RPL11, NCAPH, RAN, DISP3, LYSMD4, BSND, TAAR6, KNTC1,
RHOF, NCKAP1L, RNASET2, ARL11, HS6ST2, MAP6D1, HTR2A, SACK1H, HYAL4, KAT8, DENND1A, SAR1A, SPZ1, AAAS, SLTM, SEC61B, KCNV2, CHRNB1, CMTM8, XBP1, DLK1, CRYBA2, PLA2G3, MPPED2, ZMAT5,
BID, BHLHA15, ASB4, HAP1, ZNF524, MCM3AP, EIF3C, STXBP3, ANXA1, APOF, EPO, NCSTN, SPACA3, SCN3A, CBX2, LHX1, IRF7, MRGPRE, NLRC4, OR11H6, SLC16A12, STMND1, ATAT1, AMY2B, C20orf141,
PRG3, ARRDC1, TMEM106C, SLIT2, SLC5A9, NRG4, METTL1, NT5C2, SCRN1, MCM3, EIF3B, MMACHC, BCR, RHBG, LY75, EEIG1, MYEF2, MELTF, ARPC5L, RUSC1, CABYR, C19orf44, NKG7, TLR6, SMAD9,
ANO2, LRRC10, MNT, LRRC8A, CDK7, TMEM266, CXCR2, PAFAH1B2, MEIOC, OAS1, ENTPD8, ALDH9A1, SZRD1, SDAD1, TMEM171, SLCO1A2, EMG1, C1orf35, PUF60, LMTK3, MOCOS, TMED3, NOL3, SLC25A10, SDHAF2,
STPG4, NDUFV3, ETFDH, ARMC10, ADCY5, SORCS2, OPRL1, TNFRSF21, LLGL2, MYCBPAP, RPGR, GMDS, ATG14, MCOLN3, COMMD3-BMI1, RNF2, BCL2L12, CTF1, AP4E1, MIER2, WBP1, KCNK10, ADAMTS12, VSIR, ATP10B,
GTSF1L, ALCAM, MANBAL, HK2, RHBDF1, KIF18A, IRF2, OR13J1, DSC3, IGSF5, SPARC, CEP41, ACCS, DCP1B, RNF115, MYO5C, STK32A, SMC5, PDLIM5, ZNF43, STMN4, ATG10, CYP4F22, SELENOV, ILK,
HDC, MED31, SPSB3, OMG, BAZ1B, RMP64, SNX33, MXD3, AKR1B10, STX11, RBPJL, CAMK2G, PITPNM1, PPP6R2, PRSS58, CD300E, RHPN1, ICAM2, ADAM19, HELB, GOLT1A, AGL, APOA1, STEAP3, GJB2,
PHF21B, CBX5, TAS2R46, CCL2, LYRM2, PIGW, MATK, BSX, RPS28, VWA1, MRPL32, BCCIP, DGKA, DGCR2, ADAMTSL4, GJA5, TMEM89, TAS2R40, IL5, GPM6A
